Ureterocele
Homo sapiens, Enrichr library GeDiPNet 2023

Set type: genes associated with a disease
Resource: http://gedipnet.bicnirrh.res.in/

Genes (22):
- ARX (aristaless related homeobox)
- CASK (calcium/calmodulin dependent serine protein kinase)
- CDKL5 (cyclin dependent kinase like 5)
- GNAO1 (G protein subunit alpha o1)
- HNF1B (HNF1 homeobox B)
- ITGA6 (integrin subunit alpha 6)
- ITGB4 (integrin subunit beta 4)
- KCNA1 (potassium voltage-gated channel subfamily A member 1)
- LHX1 (LIM homeobox 1)
- NEUROD2 (neuronal differentiation 2)
- PEX6 (peroxisomal biogenesis factor 6)
- PHIP (PHIP subunit of CUL4-Ring ligase complex)
- PIGP (phosphatidylinositol glycan anchor biosynthesis class P)
- PIGQ (phosphatidylinositol glycan anchor biosynthesis class Q)
- PLEC (plectin)
- PNKP (polynucleotide kinase 3'-phosphatase)
- SCN2A (sodium voltage-gated channel alpha subunit 2)
- SIK1 (salt inducible kinase 1)
- SLC25A22 (solute carrier family 25 member 22)
- STXBP1 (syntaxin binding protein 1)
- TP63 (tumor protein p63)
- TRIM8 (tripartite motif containing 8)
